microRNA set: GACACAG
Species: Mus musculus
Database: miEAA, miRBase Seed family mature

microRNAs (1):
mmu-miR-7226-3p
